Catatonia
Rattus norvegicus, Rat Genome Database disease ontology annotations

A neuropsychiatric disorder characterized by one or more of the following essential features: immobility, mutism, negativism (active or passive refusal to follow commands), mannerisms, stereotypies, posturing, grimacing, excitement, echolalia, echopraxia, muscular rigidity, and stupor; sometimes punctuated by sudden violent outbursts, panic, or hallucinations. This condition may be associated with psychiatric illnesses (e.g., SCHIZOPHRENIA; MOOD DISORDERS) or organic disorders (NEUROLEPTIC MALIGNANT SYNDROME; ENCEPHALITIS, etc.). (From DSM-IV, 4th ed, 1994; APA, Thesaurus of Psychological Index Terms, 1994)

Identifier: DOID:9008639
Synonyms: Catatonias; Lethal Catatonia; Lethal Catatonias; Malignant Catatonia; Malignant Catatonias; Organic Catatonia
Parent terms: is a Neurobehavioral Manifestations
Evidence codes: ISO sequence orthology

Genes annotated directly (2):
- Cnp (2',3'-cyclic nucleotide 3' phosphodiesterase): ISO PMID:22473874
- Chrm4 (cholinergic receptor, muscarinic 4): ISO from CTD PMID:15273762
